Organism: Homo sapiens
Source: Enrichr library DisGeNET
Set type: genes associated with a disease
Resource: https://www.disgenet.org

Genes (63):
- MAP3K1 (mitogen-activated protein kinase kinase kinase 1)
- ROM1 (retinal outer segment membrane protein 1)
- TOPORS (TOP1 binding arginine/serine rich protein, E3 ubiquitin ligase)
- EDNRA (endothelin receptor type A)
- SSTR4 (somatostatin receptor 4)
- PDE6B (phosphodiesterase 6B)
- IMPDH1 (inosine monophosphate dehydrogenase 1)
- RDH12 (retinol dehydrogenase 12)
- METTL9 (methyltransferase 9, His-X-His N1(pi)-histidine)
- BRS3 (bombesin receptor subtype 3)
- SEC63 (SEC63 protein translocation regulator)
- PGK1P1 (phosphoglycerate kinase 1 pseudogene 1)
- ADRA2B (adrenoceptor alpha 2B)
- TIMP2 (TIMP metallopeptidase inhibitor 2)
- CDK5 (cyclin dependent kinase 5)
- CRX (cone-rod homeobox)
- SAG (S-antigen visual arrestin)
- RP1 (RP1 axonemal microtubule associated)
- PRPF6 (pre-mRNA processing factor 6)
- PRPF31 (pre-mRNA processing factor 31)
- ADRA1A (adrenoceptor alpha 1A)
- INS (insulin)
- SNRNP200 (small nuclear ribonucleoprotein U5 subunit 200)
- GPR42 (G protein-coupled receptor 42)
- PIM1 (Pim-1 proto-oncogene, serine/threonine kinase)
- RP9 (RP9 pre-mRNA splicing factor)
- SEMA4A (semaphorin 4A)
- LPIN1 (lipin 1)
- CHM (CHM Rab escort protein)
- PLIN2 (perilipin 2)
- CA4 (carbonic anhydrase 4)
- PGK1 (phosphoglycerate kinase 1)
- SLU7 (spliceosome associated SLU7)
- CXCR6 (C-X-C motif chemokine receptor 6)
- GUCY2D (guanylate cyclase 2D, retinal)
- TST (thiosulfate sulfurtransferase)
- NRL (neural retina leucine zipper)
- SRSF2 (serine and arginine rich splicing factor 2)
- PKN1 (protein kinase N1)
- FSCN2 (fascin actin-bundling protein 2, retinal)
- LPAR2 (lysophosphatidic acid receptor 2)
- NR2E3 (nuclear receptor subfamily 2 group E member 3)
- TPM3 (tropomyosin 3)
- RPGR (retinitis pigmentosa GTPase regulator)
- ERG (ETS transcription factor ERG)
- PRPF4 (pre-mRNA splicing tri-snRNP complex factor PRPF4)
- RP2 (RP2 activator of ARL3 GTPase)
- HSP90AA1 (heat shock protein 90 alpha family class A member 1)
- ACKR3 (atypical chemokine receptor 3)
- AIPL1 (AIP like 1 HSP90 co-chaperone)
- PRPH2 (peripherin 2)
- PRPF3 (pre-mRNA processing factor 3)
- PRPH (peripherin)
- KLHL7 (kelch like family member 7)
- SPP2 (secreted phosphoprotein 2)
- RHO (rhodopsin)
- REG3A (regenerating family member 3 alpha)
- LONP1 (lon peptidase 1, mitochondrial)
- HK1 (hexokinase 1)
- PDE6G (phosphodiesterase 6G)
- CUL3 (cullin 3)
- PRPF8 (pre-mRNA processing factor 8)
- PDAP1 (PDGFA associated protein 1)

Gene list: Autosomal dominant retinitis pigmentosa
